Gene set: diffuse large b-cell lymphoma
Species: Homo sapiens
Database: Harmonizome dataset GAD Gene-Disease Associations
Description: Malignant lymphoma composed of large B lymphoid cells whose nuclear size can exceed normal macrophage nuclei, or more than twice the size of a normal lymphocyte. The pattern is predominantly diffuse. Most of these lymphomas represent the malignant counterpart of B-lymphocytes at midstage in the process of differentiation.. A non-Hodgkin lymphoma characterized by a diffuse proliferation of predominantly large neoplastic B lymphocytes. It is the most frequently seen type of non-Hodgkin lymphoma, representing 30%-40% of the cases. Morphologic variants include centroblastic lymphoma, immunoblastic lymphoma, and anaplastic lymphoma. Subtypes/entities include T-cell/histiocyte rich large B-cell lymphoma, primary diffuse large B-cell lymphoma of the central nervous system, plasmablastic lymphoma, primary cutaneous diffuse large B-cell lymphoma, leg type, and ALK-positive large B-cell lymphoma. (Experimental Factor Ontology, EFO_0000403)
Set type: disease
Association: gene-disease associations curated from genetic association studies
Measurement: genetic association by data aggregation from genome-wide association and other genetic association studies

Genes (2):
- MYC (MYC proto-oncogene, bHLH transcription factor)
- ATM (ATM serine/threonine kinase)
